central nervous system morphogenesis
Homo sapiens, Harmonizome dataset GO Biological Process Annotations 2015

The process in which the anatomical structure of the central nervous system is generated and organized. The central nervous system is the core nervous system that serves an integrating and coordinating function. In vertebrates it consists of the brain, spinal cord and spinal nerves. In those invertebrates with a central nervous system it typically consists of a brain, cerebral ganglia and a nerve cord. (Gene Ontology, GO_0021551)

Link: http://amigo.geneontology.org/amigo/term/GO:0021551
Set type: biological process

Genes (2):
ERBB4, WNT1
